Compound: CHEMBL1967252
Species: Homo sapiens
Database: DSigDB
Evidence: kinase inhibitor profiling, Roche panel

Targets (2):
- CLK4 (CDC like kinase 4): Ki 1.99526 nM
- DYRK1B (dual specificity tyrosine phosphorylation regulated kinase 1B): Ki 12.5893 nM
